Organism: Canis lupus familiaris
Source: Gene Ontology annotations
Aspect: biological process
Evidence codes: IBA biological aspect of ancestor; IEA electronic annotation

Genes annotated directly (3):
- CD1A8 (CD1a8 protein): involved in, IEA
- CD1B (CD1b molecule): involved in, IEA
- CD1D (CD1d molecule): involved in, IBA; IEA

GO term: antigen processing and presentation, endogenous lipid antigen via MHC class Ib
The process in which an antigen-presenting cell expresses lipid antigen of endogenous origin in association with an MHC class Ib protein complex on its cell surface. Class Ib here refers to non-classical class I molecules, such as those of the CD1 family.
Identifier: GO:0048006
Synonyms: antigen presentation, endogenous lipid antigen; endogenous lipid antigen processing and presentation via MHC class Ib
Parent terms: is a antigen processing and presentation of endogenous antigen; is a antigen processing and presentation of lipid antigen via MHC class Ib
